# mitochondrial large ribosomal subunit (GO:0005762)

Organism: Caenorhabditis elegans
Source: WormEnrichr library GO Cellular Component 2018
Set type: genes annotated to a Gene Ontology cellular component

Genes (25):
mrpl-51 mrpl-46 lpl-1 mrpl-41 mrpl-34 mrpl-58 mrpl-32 mrpl-19 mrpl-47 mrpl-17 mrpl-15 mrpl-13 mrpl-49 mrpl-28 mrpl-16 mrpl-10 mrpl-55 mrpl-2 mrpl-23 nsun-4 mrpl-21 mrpl-38 mrpl-22 mrpl-18 mrpl-11
